Organism: Rattus norvegicus
Source: Rat Genome Database, Mammalian Phenotype annotations

Genes whose perturbation gives this phenotype (1):
- Gla (galactosidase, alpha): PMID:31253878

Further genes annotated to more specific terms (1):
- Slc9a6 (solute carrier family 9 member A6)

Phenotype: abnormal sphingolipid level
anomaly in the amount of any of a class of lipids containing the long-chain amine diol sphingosine or a closely related base (a sphingoid)
Identifier: MP:0012230
Parent terms: is a abnormal lipid level
Child terms with annotated genes: abnormal ceramide level (1); abnormal glycosphingolipid level (2)
